Organism: Homo sapiens
Source: Enrichr library GWAS Catalog 2025
Set type: genes mapped to variants associated with a trait
Resource: https://www.ebi.ac.uk/gwas

Genes (29):
- SPTBN1 (spectrin beta, non-erythrocytic 1)
- TSBP1 (testis expressed basic protein 1)
- ZBTB40 (zinc finger and BTB domain containing 40)
- HDAC5 (histone deacetylase 5)
- TNFRSF11A (TNF receptor superfamily member 11a)
- CCZ1B (CCZ1B vacuolar protein trafficking and biogenesis associated)
- STARD3NL (STARD3 N-terminal like)
- MEPE (matrix extracellular phosphoglycoprotein)
- LRP5 (LDL receptor related protein 5)
- SOST (sclerostin)
- JAG1 (jagged canonical Notch ligand 1)
- CRHR1 (corticotropin releasing hormone receptor 1)
- AKAP11 (A-kinase anchoring protein 11)
- FOXL1 (forkhead box L1)
- CCDC170 (coiled-coil domain containing 170)
- PTCH1 (patched 1)
- SFRP2 (secreted frizzled related protein 2)
- ESR1 (estrogen receptor 1)
- TNFRSF11B (TNF receptor superfamily member 11b)
- DCDC1 (doublecortin domain containing 1)
- EN1 (engrailed homeobox 1)
- TNFSF11 (TNF superfamily member 11)
- WLS (Wnt ligand secretion mediator)
- AXIN1 (axin 1)
- FAT4 (FAT atypical cadherin 4)
- KCNMA1 (potassium calcium-activated channel subfamily M alpha 1)
- HLA-C (major histocompatibility complex, class I, C)
- SP7 (Sp7 transcription factor)
- RSPO3 (R-spondin 3)

Gene list: BONE MINERAL DENSITY (SPINE)
